Disease: retinopathy of prematurity
Species: Xenopus tropicalis
Database: Alliance of Genome Resources disease annotations
Description: A bilateral retinopathy occurring in premature infants treated with excessively high concentrations of oxygen, characterized by vascular dilatation, proliferation, and tortuosity, edema, and retinal detachment, with ultimate conversion of the retina into a fibrous mass that can be seen as a dense retrolental membrane. Usually growth of the eye is arrested and may result in microophthalmia, and blindness may occur. (Dorland, 27th ed)
Identifier: DOID:13025
Synonyms: premature retinopathy; Prematurity Retinopathies; Prematurity Retinopathy; Retrolental Fibroplasia; Retrolental Fibroplasias
Parent terms: is a retinal disease; is a Premature Infant Diseases
Evidence codes: IEA electronic annotation

Associated genes (35):
- epor (erythropoietin receptor): marker via orthology, IEA based on Epor (Rno)
- flt1 (fms-related tyrosine kinase 1): marker via orthology, IEA based on Flt1 (Rno)
- ephb4 (EPH receptor B4): marker via orthology, IEA based on Ephb4 (Rno)
- dll4 (delta-like 4): marker via orthology, IEA based on Dll4 (Rno)
- ptafr (platelet activating factor receptor): implicated via orthology, IEA based on Ptafr (Rno)
- nos3 (nitric oxide synthase 3): implicated via orthology, IEA based on NOS3 (Hsa)
- kdrl (kinase insert domain receptor like): marker via orthology, IEA based on Flt1 (Rno)
- nos2 (nitric oxide synthase 2): marker via orthology, IEA based on Nos2 (Rno)
- mhc2-dab (major histocompatibility complex, class II, DA beta): implicated via orthology, IEA based on HLA-DRB1 (Hsa)
- mhc1-uaa (major histocompatibility complex, class I, UA alpha chain): implicated via orthology, IEA based on HLA-B (Hsa)
- LOC100494743 (intercellular adhesion molecule 5): marker via orthology, IEA based on Icam1 (Rno)
- ghrl (ghrelin): marker via orthology, IEA based on Ghrl (Rno)
- igf1 (insulin like growth factor 1): marker via orthology, IEA based on IGF1 (Hsa), Igf1 (Rno)
- efnb2 (ephrin B2): marker via orthology, IEA based on Efnb2 (Rno)
- vegfb (vascular endothelial growth factor B): marker via orthology, IEA based on VEGFA (Hsa), Vegfa (Rno)
- ptger3 (prostaglandin E receptor 3): marker via orthology, IEA based on Ptger3 (Rno)
- kdr (kinase insert domain receptor): implicated via orthology, IEA based on Kdr (Rno) | marker via orthology, IEA based on KDR (Hsa), Kdr (Rno)
- epo (erythropoietin): marker via orthology, IEA based on Epo (Rno)
- il10 (interleukin 10): marker via orthology, IEA based on IL10 (Hsa)
- ghsr (growth hormone secretagogue receptor): implicated via orthology, IEA based on Ghsr (Rno)
- ihh (indian hedgehog): implicated via orthology, IEA based on IHH (Hsa)
- sod1 (superoxide dismutase 1): implicated via orthology, IEA based on SOD1 (Hsa)
- nos1 (nitric oxide synthase 1): marker via orthology, IEA based on Nos1 (Rno)
- LOC105946938 (interleukin-1 beta-like): implicated via orthology, IEA based on Il1b (Rno)
- ntn1 (netrin 1): marker via orthology, IEA based on Ntn1 (Rno)
- serpine1 (serpin peptidase inhibitor, clade E (nexin, plasminogen activator inhibitor type 1), member 1): marker via orthology, IEA based on Serpine1 (Rno) | implicated via orthology, IEA based on SERPINE1 (Hsa)
- serpinf1 (serpin peptidase inhibitor, clade F (alpha-2 antiplasmin, pigment epithelium derived factor), member 1): marker via orthology, IEA based on Serpinf1 (Rno) | implicated via orthology, IEA based on SERPINF1 (Hsa)
- mhc1-uca (major histocompatibility complex, class 1, UC alpha chain): implicated via orthology, IEA based on HLA-B (Hsa)
- ndp (norrin cystine knot growth factor NDP): implicated via orthology, IEA based on NDP (Hsa)
- il1b (interleukin 1 beta): implicated via orthology, IEA based on Il1b (Rno)
- LOC100494903 (intercellular adhesion molecule 5): marker via orthology, IEA based on Icam1 (Rno)
- vegfa (vascular endothelial growth factor A): marker via orthology, IEA based on VEGFA (Hsa), Vegfa (Rno)
- notch1 (notch 1 receptor): marker via orthology, IEA based on Notch1 (Rno)
- hgf (hepatocyte growth factor): marker via orthology, IEA based on HGF (Hsa)
- LOC108644500 (intercellular adhesion molecule 3): marker via orthology, IEA based on Icam1 (Rno)
